# Bone Marrow-L2-Memory B

Organism: Homo sapiens
Source: Enrichr library Azimuth 2023
Set type: marker genes of a cell type
Resource: https://azimuth.hubmapconsortium.org/

Genes (9):
- ARHGAP24 (Rho GTPase activating protein 24)
- BLK (BLK proto-oncogene, Src family tyrosine kinase)
- FCER2 (Fc epsilon receptor II)
- FCRLA (Fc receptor like A)
- HLA-DOB (major histocompatibility complex, class II, DO beta)
- MS4A1 (membrane spanning 4-domains A1)
- PNOC (prepronociceptin)
- TNFRSF13B (TNF receptor superfamily member 13B)
- TNFRSF13C (TNF receptor superfamily member 13C)
